IL1RN (Homo sapiens): relations recorded in curated interaction databases

IL1RN interacts with AGPAT1 (BioGRID) [PMID 33961781]; ATP6AP2 (BioGRID) [PMID 33961781]; BTBD1 (BioGRID) [PMID 33961781]; C18orf21 (BioGRID) [PMID 33961781]; C1orf35 (BioGRID) [PMID 33961781]; CCR1 (BioGRID) [PMID 33961781]; CDK15 (IntAct/BioGRID) [PMID 28514442, 33961781]; COPS3 (BioGRID) [PMID 15749898]; COPS4 (BioGRID) [PMID 15749898]; FCF1 (IntAct/BioGRID) [PMID 28514442, 33961781]; FNDC5 (BioGRID) [PMID 33961781]; FTH1 (IntAct/BioGRID) [PMID 28514442, 33961781]; GOT1 (BioGRID) [PMID 33961781]; GPIHBP1 (BioGRID) [PMID 33961781]; GPS1 (BioGRID) [PMID 15749898]; IL1R1 (BIND/IntAct/BioGRID/HPRD) [PMID 7589429, 7867645, 9062194, 11641511, 33961781]; IL1R2 (BioGRID/HPRD) [PMID 1834644, 7878046]; KLF12 (IntAct) [PMID 33179750]; KLF17 (IntAct) [PMID 33179750]; KLF3 (IntAct) [PMID 33179750]; KLF7 (IntAct) [PMID 33179750]; KLHL11 (BioGRID) [PMID 33961781]; MAZ (IntAct) [PMID 33179750]; MBNL1 (BioGRID) [PMID 33961781]; OR2A4 (BioGRID) [PMID 33961781].
IL1RN interacts with PHF11 (BioGRID) [PMID 33961781]; PIGT (BioGRID) [PMID 33961781]; PINK1 (BioGRID) [PMID 33961781]; POT1 (IntAct/BioGRID) [PMID 21044950]; PPP2R2B (BioGRID) [PMID 33961781]; PRXL2A (BioGRID) [PMID 33961781]; PTDSS1 (BioGRID) [PMID 33961781]; RELA (BioGRID) [PMID 25331947]; RFK (BioGRID) [PMID 33961781]; RIPPLY3 (BioGRID) [PMID 33961781]; RNF115 (BioGRID) [PMID 33961781]; SARAF (BioGRID) [PMID 33961781]; SEC22C (IntAct/BioGRID) [PMID 26186194, 28514442, 33961781]; SOX2 (BioGRID) [PMID 34732716]; SP4 (IntAct) [PMID 33179750]; SRRT (BioGRID) [PMID 33961781]; SSBP2 (BioGRID) [PMID 33961781]; SSUH2 (BioGRID) [PMID 33961781]; ST6GALNAC6 (BioGRID) [PMID 33961781]; STK11 (BioGRID) [PMID 33961781]; STX17 (BioGRID) [PMID 33961781]; TBC1D22B (IntAct/BioGRID) [PMID 28514442, 33961781]; TERF2IP (IntAct/BioGRID) [PMID 21044950]; WT1 (IntAct) [PMID 33179750].